microRNA set: chr2 157344738 157346212
Species: Sus scrofa
Database: miEAA, miRBase Cluster precursor

microRNAs (2):
ssc-mir-143 ssc-mir-145
